transcription coactivator binding (GO:0001223)
Caenorhabditis elegans, WormEnrichr library GO Molecular Function GeneRIF

Set type: genes linked to the term through PubMed papers that mention both

Genes (14):
- aak-2 (5'-AMP-activated protein kinase catalytic subunit alpha-2)
- ced-13 (uncharacterized protein)
- ceh-23 (Homeobox protein ceh-23)
- cep-1 (Transcription factor cep-1)
- egl-1 (Programmed cell death activator egl-1)
- lit-1 (Serine/threonine kinase NLK)
- nhr-25 (Nuclear hormone receptor family member nhr-25)
- ocr-2 (Ion transport domain-containing protein)
- osm-9 (Ion transport domain-containing protein)
- pop-1 (Protein pop-1)
- sys-1 (Beta-catenin homolog sys-1)
- taf-1 (Bromo domain-containing protein;Transcription initiation factor TFIID subunit 1)
- tlf-1 (TATA box-binding protein-like 1)
- wrm-1 (Armadillo repeat-containing protein wrm-1)
